Gene list: Amyloidosis, Cerebral, With Spongiform Encephalopathy
Species: Homo sapiens
Database: Enrichr library PhenGenI Association 2021
Set type: genes mapped to variants associated with a trait
Resource: https://www.ncbi.nlm.nih.gov/gap/phegeni

Genes (54):
AK2 APOE ARAP3 ARHGAP8 ATF3 ATP5PO AZIN2 CCDC60 CDS1 CNTN1 EPB41L3 GNG4 GRM1 ITSN1 KAZN LINC00927 LINC01028 LINC01234 LINC01376 LOC101928989 MAP2K6 MIR548AG1 MIR5702 MMP16 MUC19
NAA60 NDUFV2 NKAIN2 NT5C1B NYAP2 PARP8 PCDH1 PHF21B RAB36 RHOC RNA5SP272 RPL26P15 RPL36AP14 RPS10P12 RPS4XP19 RPS6P24 SRIP1 ST7L SYF2P1 TMOD1 TMX3 TNC TNFSF8 TRDN TRDN-AS1
WDFY3 ZBTB14 ZNF260 ZNF850
